Organism: Mus musculus
Source: MSigDB 2026.2.Mm, BioCarta pathways

Members (19):
Bcl2, Endog, Casp7, Dffb, Casp6, Xiap, Casp3, Birc3, Bid, Casp8, Bak1, Bax, Cycs, Aifm1, Birc2, Casp9, Diablo, Apaf1, Dffa

Gene set: BIOCARTA_MITOCHONDRIA_PATHWAY
Role of Mitochondria in Apoptotic Signaling. Mitochondria participate in apoptotic signaling pathways through the release of mitochondrial proteins into the cytoplasm. Cytochrome c, a key protein in electron transport, is released from mitochondria in response to apoptotic signals, and activates Apaf-1, a protease released from mitochondria. Activated Apaf-1 activates caspase-9 and the rest of the caspase pathway. Smac/DIABLO is released from mitochondria and inhibits IAP proteins that normally interact with caspase-9 to inhibit apoptosis. Apoptosis regulation by Bcl-2 family proteins occurs as family members form complexes that enter the mitochondrial membrane, regulating the release of cytochrome c and other proteins. TNF family receptor that cause apoptosis directly activate the caspase cascade, but can also activate Bid, a Bcl-2 family member, which activates mitochondria-mediated apoptosis. Bax, another Bcl-2 family member, is activated by this pathway to localize to the mitochondrial membrane and increase its permeability, releasing cytochre c and other mitochondrial proteins. Bcl-2 and Bcl-xL prevent pore formation, blocking apoptosis. AIF (Apoptosis inducing factor) is another mitochondrial factor that is released into the cytoplasm to induce apoptosis. AIF-induced apoptosis is important during development but is not caspase dependent.
